Set: Catabolism of skeletal muscle in cachexia
Species: Homo sapiens
Database: Harmonizome dataset WikiPathways Pathways 2024
Link: https://www.wikipathways.org/pathways/WP5474.html
Set type: pathway
Association: protein-pathway associations from curated pathways
Measurement: association by literature curation

Genes (40):
RELB, IKBKG, EP300, MLST8, MAP1LC3A, NFKB2, MSTN, AKT1, STAT3, TRIM63, MAPK11, CHUK, SMAD2, MTOR, PDK1, FBXO32, IL6, TNFSF12, SMAD4, NFKBIA, IL1R1, AKT1S1, TNFRSF12A, FOXO3, IGF1,
TNF, ACVR2A, RPTOR, IGF1R, REL, TNFRSF1A, IL6R, CEBPB, IKBKB, JAK1, NFKB1, IL1A, SMAD3, IL1B, RELA
